dna geometric change
Homo sapiens, Harmonizome dataset GO Biological Process Annotations 2015

The process in which a transformation is induced in the geometry of a DNA double helix, resulting in a change in twist, writhe, or both, but with no change in linking number. Includes the unwinding of double-stranded DNA by helicases. (Gene Ontology, GO_0032392)

Link: http://amigo.geneontology.org/amigo/term/GO:0032392
Set type: biological process

Genes (56):
ANXA1, ASCC3, ATRX, BLM, BRIP1, CDC45, CHD1, CHD1L, CHD2, CHD3, CHD4, CHD8, DDX1, DDX11, DDX3X, DHX9, DNA2, ERCC2, ERCC3, FBH1, G3BP1, GTF2H4, HELB, HMGA1, IGHMBP2,
INO80, MCM2, MCM3, MCM4, MCM5, MCM6, MCM7, MRE11, MTERF1, NBN, PIF1, POT1, PURA, RAD50, RAD51, RAD54B, RECQL, RECQL4, RECQL5, RTEL1, RUVBL1, RUVBL2, SETX, SUPV3L1, TOP2A,
TOP2B, TWNK, WRN, XRCC5, XRCC6, ZRANB3
